Organism: Macaca mulatta
Source: Gene Ontology annotations
Aspect: molecular function
Evidence codes: IBA biological aspect of ancestor; IEA electronic annotation

Genes annotated directly (6):
- DUSP8 (dual specificity phosphatase 8): enables, IBA; IEA
- DUSP6 (dual specificity phosphatase 6): enables, IBA; IEA
- DUSP7 (dual specificity phosphatase 7): enables, IEA; IBA
- DUSP9 (dual specificity phosphatase 9): enables, IEA; IBA
- DUSP10 (dual specificity phosphatase 10): enables, IBA; IEA
- DUSP16 (dual specificity phosphatase 16): enables, IEA; IBA

Genes annotated directly: enables, IEA (7):
- DUSP4 (dual specificity phosphatase 4)
- DUSP21 (dual specificity phosphatase 21)
- DUSP18 (dual specificity phosphatase 18)
- DUSP1 (dual specificity phosphatase 1)
- DUSP2 (dual specificity phosphatase 2)
- DUSP5 (dual specificity phosphatase 5)
- DUSP14 (dual specificity phosphatase 14)

GO term: MAP kinase tyrosine/serine/threonine phosphatase activity
Catalysis of the reaction: MAP kinase serine/threonine/tyrosine phosphate + H2O = MAP kinase serine/threonine/tyrosine + phosphate.
Identifier: GO:0017017
Synonyms: dual-specificity MAP kinase phosphatase activity
Parent terms: is a protein tyrosine/serine/threonine phosphatase activity; is a MAP kinase phosphatase activity
